Organism: Homo sapiens
Source: Harmonizome dataset GO Molecular Function Annotations
Set type: molecular function
Association: gene-molecular function associations from curated gene annotations
Measurement: association by literature curation

Genes (19):
GLUD2, DDO, LOX, LOXL4, DAO, VCAM1, AOC2, GLDC, PNPO, AOC3, AOC1, GLUD1, IL4I1, MAOA, ASPDH, LOXL2, LOXL1, MAOB, LOXL3

Set: oxidoreductase activity, acting on the ch-nh2 group of donors
Catalysis of an oxidation-reduction (redox) reaction in which a CH-NH2 group acts as a hydrogen or electron donor and reduces a hydrogen or electron acceptor. (Gene Ontology, GO_0016638)
Link: http://amigo.geneontology.org/amigo/term/GO:0016638
